# Myelomonocytic cells, Brain

Organism: Mus musculus
Source: singleCellBase
Tissue: Brain

Markers, PMID 30850344 (4):
Ccr2, Cd163, Lyz2, Mrc1

Papers: Microglial Function Is Distinct in Different Anatomical Locations during Retinal Homeostasis and Degeneration
